Organism: Homo sapiens
Source: ChEA3 tissue library, hematopoietic
Content: genes co-expressed with the factor in samples of this tissue

Co-expressed genes (300):
RP11-592P9.3 RP11-78F17.3 NDUFB10P1 XXBAC-B562F10.12 PSMD10P3 ANP32A TAF15 HNRNPA2B1 GLYATL1P2 GLE1 CDK2 HNRNPD CANX NUCLEOLIN SERBP1 GTF2I UBA52P6 SRSF1 HNRNPA3 HNRNPAB HNRNPUL2 TFDP1 DEK SMC1A RP3-323K23.3
HNRNPH3 YBX1 TRANK1 FUS ST13 NUCKS1 HNRNPM SMARCC1 RPL22 RP4-809F4.1 KHDRBS1 RP11-603J24.9 PRKAR1A MTRNR2L1 YWHAG AC002400.1 EIF3A ANP32B RP11-797H7.1 ASXL2 LMO2 ARHGAP35 SAFB MRPL42P4 HNRNPUL1
FBL RETREG1 RP3-329A5.1 DYNLL2 CGGBP1 PNN LMNB1 YLPM1 MTRNR2L12 FKBP4 STARD3 HNRNPK LSM14A PDCD11 CTD-2528L19.4 HMMR HNRNPUL2-BSCL2 SLC26A2 RPL6 CDK6 HNRNPA1 CNOT1 ELOCP28 MAT2A DNMT1
MKI67 USP48 ACTR2 DDX17 H4C5 SRCAP CSDE1 ARF3 AK2 SPN SMC4 G3BP1 PCM1 IPO7 SLC12A6 POM121 PRKDC PTMA NSD1 TYMS CHD4 TRA2B TMEM131 NPM1 MTRNR2L8
STT3B TOP2A CBFA2T3 GSK3B CHST11 CNOT3 ERGIC1 SMC2 MT-ND6 U2SURP TPT1 SCAF4 RACGAP1 RPL7P21 HNRNPDL SRRM2 PTBP3 HNRNPU CAPRIN1 PARP16 PPP3R1 ODC1 EEF2K HCFC1 RUNX1
HASPIN PTPN11 SLC7A1 SSRP1 PPIA ERLIN1 MTA1 SMARCA4 TARDBP RCC2 SRSF2 SP1 POLR2A HMGN1 DHFR WDR82 TUBB PIK3AP1 ZBTB12 CASP7 RP13-93L13.1 YBX1P1 DLGAP5 ATAD2B ESYT2
ATP2A2 UBTF CKAP2 MIB1 OPALIN CH17-478G19.2 AP2B1 LARP1 RFX7 DDI2 HEATR1 ZC3H13 ATXN2L RBM12B PSME3 DUT KHSRP KMT2D KLHL11 LARS1 H3-3A RIPK1 MTRNR2L6 MAZ AFF1
MTND4P23 ACIN1 TRBV26OR9-2 NACA CALR NOP9 RAD21 EIF5B PRPF8 PDE7A RBM12 PABPC1 MCM6 NAA50 PSMC3IP RP11-392O18.2 ARHGEF2 C15orf62 RP11-423H2.1 CCNI WEE1 ZMIZ1 ZNF768 RAB7A ILF3
ELK4 TRIM28 GAR1 LDB1 MYO18A PRR12 RP11-598P20.3 POM121C EIF3C WDR5 EEF1A1P25 AC093716.1 METAP2 MTOR NONO MT-ATP8 RP11-295H24.3 KDM1A ATP1A1 ITGB1P1 MLEC PGBD4P1 PRRC2C MTA2 XRCC5
EIF4EBP2 MTRNR2L10 DDX46 PRPF19 IPO5 RP11-277J24.1 MTND5P25 NPPC PALM2AKAP2 ZNF664 P2RY8 SRSF5 ITGA4 CDKN2AIP HUWE1 RPS4X EPDR1 ZNF488 GTF2A1 TMPPE PTBP1 NCKAP1L SH3BP5L FUBP1 PRRC2A
EIF4A2 WBP11 RRS1 RAN CBX5 PAICS BAHCC1 CBLL1 HNRNPC APEX1 YJEFN3 BLTP2 DCAF7 ARHGAP11A PKD1P6 ICE1 KDM5C IRAK3 SYNCRIP LMNB2 EIF4B PPP6R1 HSPA8 MED14 NUDT21
MLC1 MBNL1 CHD3 OR1F12P FBXL19 MYC NOLC1 RP11-512M8.5 CTC-260E6.7 ARMC10P1 ZNF384 SFPQ HMGB2 TUBA1B RP11-321N4.5 PPIAP2 PTGES3 CALM3 PSEN1 HNRNPR HSP90B1 EWSR1 H3C11 RAVER1 RP5-874C20.6

Transcription factor: MYB (MYB proto-oncogene, transcription factor)
